chr18 60755272 60755369
Rattus norvegicus, miEAA, miRBase Cluster precursor

microRNAs (2):
- rno-mir-122
- rno-mir-122b
